Organism: Rattus norvegicus
Source: Gene Ontology annotations
Aspect: biological process
Further genes annotated only to more specific terms: 1918
Evidence codes: IBA biological aspect of ancestor; IEA electronic annotation; ISO sequence orthology; ISS sequence or structural similarity

Genes annotated directly (7):
- Dhcr24 (24-dehydrocholesterol reductase): acts upstream of or within, ISO | involved in, ISS; IEA; ISO
- Lama1 (laminin subunit alpha 1): acts upstream of or within, ISO | involved in, IBA
- Lamc1 (laminin subunit gamma 1): involved in, IBA; IEA
- Nr5a1 (nuclear receptor subfamily 5, group A, member 1): acts upstream of or within, ISO | involved in, IBA
- Prickle1 (prickle planar cell polarity protein 1): involved in, ISO
- Ptf1a (pancreas associated transcription factor 1a): involved in, ISS; IEA; ISO
- Wt1 (WT1 transcription factor): acts upstream of or within, ISO | involved in, ISS

Genes annotated directly: involved in, IEA (26):
- Insm1 (INSM transcriptional repressor 1)
- Gsc (goosecoid homeobox)
- Nkx2-5 (NK2 homeobox 5)
- Itgb1 (integrin subunit beta 1)
- Lef1 (lymphoid enhancer binding factor 1)
- Col6a1 (collagen type VI alpha 1 chain)
- Bmpr2 (bone morphogenetic protein receptor type 2)
- Wnt7a (Wnt family member 7A)
- Col14a1 (collagen type XIV alpha 1 chain)
- Dll4 (delta like canonical Notch ligand 4)
- Itga4 (integrin subunit alpha 4)
- Notch4 (notch receptor 4)
- Dlg5 (discs large MAGUK scaffold protein 5)
- Loxl3 (lysyl oxidase-like 3)
- Tcf7l2 (transcription factor 7 like 2)
- Klhl12 (kelch-like family member 12)
- Cer1 (cerberus 1, DAN family BMP antagonist)
- Gata4 (GATA binding protein 4)
- Nkx2-6 (NK2 homeobox 6)
- Lmo4 (LIM domain only 4)
- Itga8 (integrin subunit alpha 8)
- Wnt7b (Wnt family member 7B)
- Tcf7 (transcription factor 7)
- Gata5 (GATA binding protein 5)
- Tcf7l1 (transcription factor 7 like 1)
- Nkx2-3 (NK2 homeobox 3)

Genes annotated directly: acts upstream of or within, ISO (9):
Barx1, Dll3, Fasn, Gaa, Ift80, Mbd3, Postn, Sall4, Twsg1

Genes annotated directly: involved in, IBA (14):
Lama3, Lama5, Lamb1, Lamb2, Lamb3, Megf8, Megf9, Nr5a2, Ntn1, Ntn3, Ntn4, Ntn5, Ntng1, Ush2a

GO term: tissue development
The process whose specific outcome is the progression of a tissue over time, from its formation to the mature structure.
Identifier: GO:0009888
Synonyms: histogenesis
Parent terms: is a anatomical structure development
Child terms with annotated genes: trabecular meshwork development (3); ectoderm development (20); endoderm development (81); mesoderm development (112); digestive tract mesoderm development (1); epidermis development (330); biomineral tissue development (99); decidualization (38); mucosa-associated lymphoid tissue development (12); bone marrow development (12); tissue morphogenesis (680); lateral line development (2); epithelium development (1260); mesenchyme development (227); muscle tissue development (413); spongiotrophoblast layer development (14); connective tissue development (274); ganglion development (27); cardiac jelly development (3)
